Organism: Homo sapiens
Source: miEAA, NPInter mature

microRNAs (27):
hsa-miR-4458 hsa-miR-1270 hsa-miR-30e-3p hsa-miR-491-3p hsa-miR-4262 hsa-miR-1255b-5p hsa-miR-5195-3p hsa-miR-620 hsa-miR-654-3p hsa-miR-4306 hsa-miR-573 hsa-miR-222-3p hsa-miR-181b-3p hsa-miR-185-3p hsa-miR-3117-3p hsa-miR-4500 hsa-miR-196b-3p hsa-miR-30d-3p hsa-miR-3169 hsa-miR-9-5p hsa-miR-936 hsa-miR-30a-3p hsa-miR-489-3p hsa-miR-7153-5p hsa-miR-145-3p
hsa-miR-4316 hsa-miR-199b-3p

microRNA set: PFKFB2
